fatty acid metabolic process (GO:0006631)
Caenorhabditis elegans, WormEnrichr library Coexpression Predicted GO Biological Process 2018

Set type: genes predicted for the term from their co-expression with genes already linked to it

Genes (199):
aagr-1, aagr-2, abhd-3.1, abt-4, AC3.5, ace-2, acl-12, acl-7, acox-1.1, acox-1.4, acox-1.6, acox-3, acs-1, act-5, acy-4, adt-2, aex-1, alh-8, alp-1, apy-1, asm-2, asp-2, asp-3, asp-4, asp-5,
asp-6, B0303.11, B0395.3, bar-1, bas-1, bcat-1, C01B10.3, C14H10.3, C17C3.1, C18B2.5, C26B9.5, C31H5.6, C37C3.2, catp-5, catp-7, cdf-2, cdr-2, cept-1, cnnm-2, cpl-1, cpna-1, cpt-2, cpt-5, cpz-1, cpz-2,
csq-1, ctl-1, ctl-2, ctsa-1.1, ctsa-2, ctsa-3.1, cyp-33C7, cyp-33C9, cyp-34A9, cyp-35A2, D2030.2, daf-22, decr-1.1, dhcr-24, dhs-28, dpyd-1, ech-4, ech-8, elo-1, emb-8, ets-4, F09E5.3, F25E2.3, F26A3.4, F32H5.1,
F35C8.5, F35F10.1, F56F10.1, fat-2, fat-4, fat-5, fat-6, fbl-1, fbp-1, fce-1, fshr-1, gas-1, gba-1, gcp-2.1, glc-1, gob-1, gon-2, got-1.2, gpd-2, gpd-3, gpdh-2, gta-1, gtl-1, hacl-1, haf-4,
haf-7, haf-9, hpd-1, inx-16, itr-1, K02F3.2, K05B2.4, K07E3.4, K12H4.7, kat-1, kcc-2, klf-1, kmo-1, kynu-1, lfe-2, lgmn-1, lonp-2, mak-1, mans-2, maoc-1, mdh-1, mecr-2, mlc-1, mrp-3, mxl-3,
ncr-1, nhr-8, nhr-80, nhx-2, nhx-8, nkb-3, nrf-5, nspg-6, oatr-1, osm-11, pah-1, pbo-4, pck-2, pcp-1, pept-3, pgm-1, pgp-11, pgp-3, pmt-1, pmt-2, pod-2, ppm-2, pqm-1, prdh-1, prx-11,
prx-13, prx-5, prx-6, psd-1, pyk-2, R07E3.1, R08F11.1, R09F10.1, R11F4.1, rme-1, sek-4, sgk-1, slc-17.6, sma-10, sma-4, smp-2, spl-1, spl-3, sptl-1, srdh-1, srp-6, strt-10, sulp-2, sulp-7, swt-1,
T04B8.5, tbc-14, tdo-2, tmem-135, tpi-1, trak-1, ttm-2, unc-27, vglu-2, vha-16, vha-5, vha-6, Y105C5A.24, Y32F6A.4, Y32F6A.5, Y32F6B.1, Y38F2AR.12, Y47G6A.5, Y51A2D.13, Y70G10A.3, Y7A5A.1, Y87G2A.2, zipt-2.1, ZK550.6
